liquid culture appearance: normal
Saccharomyces cerevisiae S288C, Saccharomyces Genome Database phenotype annotations

The appearance of a liquid culture of cells.

Genes whose perturbation gives this phenotype (2):
- AMN1 (Amn1p): null, classical genetics, null mutant does not alter clump size as opposed to the Σ1278b background; measured with quantitativ PMID:35361876
- LRG1 (GTPase-activating protein LRG1): null, classical genetics, cells do not form aggregates or display cell separation defects, as they do in the sigma1278b backgr PMID:16240460
